Organism: Gallus gallus
Source: Gene Ontology annotations
Aspect: molecular function
Evidence codes: IEA electronic annotation

Genes annotated directly (1):
- NNT: enables, IEA

GO term: proton-translocating NAD(P)+ transhydrogenase activity
Catalysis of the reaction: H+(in) + NAD+ + NADPH = H+(out) + NADH + NADP+.
Identifier: GO:0008750
Parent terms: is a proton transmembrane transporter activity; is a oxidoreduction-driven active transmembrane transporter activity; is a active monoatomic ion transmembrane transporter activity
